Spleen-platelet
Homo sapiens, Harmonizome dataset Tabula Sapiens Gene-Cell Associations

platelet from spleen associated with CL_0000233 (Tabula Sapiens)

Set type: cell type
Association: gene-cell type associations by differential expression of gene across cell types
Measurement: gene expression by RNA-seq

Genes (100):
ACRBP GP6 CMTM5 GP1BA PF4 PTCRA ITGA2B GP9 PPBP BEND2 TRIM58 NRGN PRKAR2B TREML1 MFSD2B AQP10 PF4V1 HBG2 ALOX12 ITGB3 RGS18 PRPS2 TPM1 NEFH NREP
MYOM1 HBA2 HBA1 DNM3 CUBN GFI1B PTGES3L CSTB IGF2BP3 RAB11FIP3 MYL4 BAMBI PBLD LAPTM4B PKIA GSTM3 AKR1B1 PFKP EMC10 CSTA S100P PKP2 CRYL1 RBPMS2 MFAP3L
FADS2 OR2B6 C1QB ISYNA1 NEXN ILDR2 FDX1 TBXA2R SPX TNNI3 SSX2IP SERPINE1 SERPINE2 DGKI AK5 CLEC1B MDH1 LRRC49 TSPAN2 FCN1 NT5M DNAJC6 NEURL2 MMP1 RAMP1
MMD GRAP2 FRMD3 TMEM158 CRYM RHOBTB1 NCAM1 TNFAIP6 SNCA PDLIM5 TREM1 SPOCD1 CCDC28B SHMT1 TRIM24 TPM2 MYL9 FTL TESC FASN NFE2 RNF208 S100A9 C1QA SEC61A2
